DIAPH1-related sensorineural hearing loss-thrombocytopenia syndrome ORPHA:494444
Homo sapiens, Enrichr library Orphanet Augmented 2021

Set type: genes associated with a disease
Resource: http://www.orphadata.org/

Genes (101):
HNRNPUL1, NUP214, GFI1, DNM2, NOP14, PNP, GMIP, BAZ2A, SF3A1, PSME3, SF1, UNC13D, GRK6, FBRS, FHOD1, SMG7, SP2, ZDHHC5, SF3A2, DIAPH1, PABIR2, PRICKLE3, SMARCD2, SH3BP1, GATAD2A,
HNRNPD, RAB8A, PTBP3, SF3B4, TRIM14, KRI1, AC093162, TPM3, ORAI1, PRMT2IP, POM121C, UBN1, NDOR1, FAM120A, GGA3, ARHGEF1, MTA2, MBD6, RCOR1, E2F4, REEP4, TAGLN2, MAP2K3, MYH9, KDM2A,
SNRNP200, USB1, GRK2, TRIM25, ANP32B, PPP6R1, DEF6, PAK2, POLR2A, RAVER1, RPIA, ELF4, NFATC2IP, WASF2, NBEAL2, ATXN2L, SRPRA, MARK2, PCBP1, LTB4R2, DPP9, WDR1, CSK, SLC16A13, PFN1,
GTF3C2, PLAGL2, CCNK, PABPC1, STXBP2, TLN1, PRKD2, HNRNPM, GP1BA, NUP62, TAF4, PATL1, SHKBP1, ZC3H18, RPS6KA1, SEC16A, POM121, PTBP1, TACC3, DAZAP1, VASP, EDEM1, PCBP2, ARHGAP45, TMEM102,
SETD1B
